# RIPK3-IN-1

Organism: Homo sapiens
Source: Probes & Drugs

Targets (10):
- DDR2 (discoidin domain receptor tyrosine kinase 2): inhibitor; biochemical pActivity 7.96
- EPHA5 (EPH receptor A5): inhibitor; biochemical pActivity 7.85
- EPHA8 (EPH receptor A8): inhibitor; biochemical pActivity 7.59
- EPHB2 (EPH receptor B2): inhibitor; biochemical pActivity 8.0
- FGR (FGR proto-oncogene, Src family tyrosine kinase): inhibitor; biochemical pActivity 7.92
- MAP4K3 (mitogen-activated protein kinase kinase kinase kinase 3): inhibitor; biochemical pActivity 7.92
- MET (MET proto-oncogene, receptor tyrosine kinase): inhibitor; biochemical pActivity 5.96
- RAF1 (Raf-1 proto-oncogene, serine/threonine kinase): inhibitor; biochemical pActivity 7.96
- RIPK1 (receptor interacting serine/threonine kinase 1): inhibitor; biochemical pActivity 5.26
- RIPK3 (receptor interacting serine/threonine kinase 3): inhibitor; biochemical pActivity 8.04
